Set: cellular response to cAMP (GO:0071320)
Species: Danio rerio
Database: FishEnrichr library GO Biological Process GeneRIF Predicted zscore
Set type: genes predicted for the term from their co-expression with genes already linked to it

Genes (55):
- abcc6a (ATP binding cassette subfamily C member 6a)
- agr2 (anterior gradient 2)
- aicda (activation induced cytidine deaminase)
- and1 (actinodin1)
- and2 (actinodin2)
- appb (amyloid beta precursor protein b)
- asic1a (acid sensing ion channel subunit 1a)
- atp6v0cb (ATPase H+ transporting V0 subunit cb)
- atp6v1aa (ATPase H+ transporting V1 subunit Aa)
- atp6v1b2b (ATPase H+ transporting V1 subunit B2b)
- atp6v1h (ATPase H+ transporting V1 subunit H)
- cdk5r1b (cyclin dependent kinase 5, regulatory subunit 1b (p35))
- celf2 (cugbp, Elav-like family member 2)
- clstn1 (calsyntenin 1)
- col9a1b (collagen, type IX, alpha 1b)
- crim1 (cysteine rich transmembrane BMP regulator 1 (chordin-like))
- diras1a (DIRAS family GTPase 1a)
- dner (delta/notch like EGF repeat containing)
- elovl4a (ELOVL fatty acid elongase 4a)
- fbln1 (fibulin 1)
- fgfrl1b (fibroblast growth factor receptor like 1b)
- fosab (Fos proto-oncogene, AP-1 transcription factor subunit b)
- fosl2 (FOS like 2, AP-1 transcription factor subunit)
- hdac9b (histone deacetylase 9b)
- hsp70.3 (heat shock cognate 70-kd protein, tandem duplicate 3)
- hsp90aa1.2 (heat shock protein 90 alpha family class A member 1, tandem duplicate 2)
- itga8 (integrin subunit alpha 8)
- kif1b (kinesin family member 1B)
- kif5aa (kinesin family member 5A, a)
- ldb2a (LIM domain binding 2a)
- LOC100149700
- mmp11a (matrix metallopeptidase 11a)
- msi2b (musashi RNA-binding protein 2b)
- npas4a (neuronal PAS domain protein 4a)
- nrg1 (neuregulin 1)
- nsfa (N-ethylmaleimide-sensitive factor a)
- nsmfb (NMDA receptor synaptonuclear signaling and neuronal migration factor b)
- pcdh15a (protocadherin-related 15a)
- pcdh17 (protocadherin 17)
- per1b (period circadian clock 1b)
- per2 (period circadian clock 2)
- pth4 (parathyroid hormone 4)
- scube1 (signal peptide, CUB domain, EGF-like 1)
- sema6cb (semaphorin 6Cb)
- sim1a (SIM bHLH transcription factor 1a)
- slit1a (slit homolog 1a (Drosophila))
- slit2 (slit homolog 2 (Drosophila))
- sparc (secreted protein, acidic, cysteine-rich (osteonectin))
- spred2b (sprouty related EVH1 domain containing 2b)
- stmn4 (stathmin-like 4)
- tcf7l2 (transcription factor 7 like 2)
- tll1 (tolloid-like 1)
- vamp2 (vesicle-associated membrane protein 2)
- vap (vascular associated protein)
- zic3 (zic family member 3 heterotaxy 1 (odd-paired homolog, Drosophila))
